Klf4 (Kruppel-like transcription factor 4 (gut)) (part 1 of 5)
Mus musculus, TFLink, small- and large-scale evidence

Targets (15546):
Cd200r4, Or10ah1-ps1, Cars2, Got1, Mtres1, Hilpda, Tmem150c, Lrrc38, Cpeb1, Zfp40, Rap2b, Mpp3, Dedd, Pcsk4, Gipc1, Tgoln1, Aknad1, Ap1m1, Cds2, Isyna1, Lhpp, Ccnyl1, Polr2i, Crxos, Cdyl2,
Telo2, Gtf2ird1, Bid, Cct4, Nynrin, Rassf8, Trappc4, Best2, Surf4, Sfn, Nsd1, Slitrk5, Ms4a1, Hspa8, Lce6a, Setd1b, Yjefn3, Bin2, Prkce, Irf7, Uspl1, Tox4, Atmin, Mrpl42, S100b,
Ctbp1, H1f0, Stat5a, Itga10, Tspan12, Bud13, Pcgf2, Slfn5, Tfpi, St8sia5, Slc17a7, Xpnpep3, Lfng, Zkscan5, Lctl, Eya2, Fgf1, Gjb4, Exo1, Pank2, Vps54, Rasgrp2, Gtsf1, Krt5, Ugp2,
Pfdn1, Zcchc8, Cd248, Dzip1l, Zfand4, Supt4a, Cpap, Ighv1-19, Fars2, Ugdh, Tsga13, Hsf3, Vwa5b2, Fem1a, Slc29a3, Phka1, Evc, Amn, Col9a3, Hand2, Mcub, Dgkb, Tm9sf2, Gm11146, Hal,
Gm12258, Gm29609, Cadm2, Cables1, Grwd1, Nme4, Myom2, Klf3, Nelfcd, T, Cpt1a, Mbd5, Srfbp1, Ppp4r2, Xpo1, Kcnj8, Mknk1, Pid1, Kcnk5, Ube2c, Chrd, Slc26a5, Zyx, Dyrk1a, Mrpl46,
Cldnd1, Ephx3, Neurod1, Pitx2, Traf3ip2, Zfx, Polr2l, Pgam1, Plekhg1, N4bp2, Cog3, Trbv12-1, Rs1, Aip, Lrriq4, Prickle3, Pnn, Hdac5, Ppp1r12c, Rpl10, Relch, Gna11, Ezh2, Mcam, Tmem41b,
Rptor, Smoc1, Mboat2, Mark4, Homer2, Zfp623, Dclk3, Sbspon, Tmem14c, Anapc5, Tmem67, Cd82, Chmp1a, Pcp4l1, Clip3, Olfml3, Arrb1, Mmd, Gsk3b, Lman2l, Entpd7, Apc2, Hmga2, Cspg4b, Parp11,
Serpinf1, Xkr6, Usp17lb, Nckap5l, Atxn7l3, Zfp994, Nup43, Zfp420, Pros1, Pi4k2b, Mtg1, Myo6, Atp8a2, Rsrp1, Krtap13-21, Capza1, Ffar3, Dkk1, Zwilch, Tapt1, Gdi1, Adap2, Efnb2, Uox, Plcd3,
1700109H08Rik, Lysmd4, A630095N17Rik, Rpl41, Tulp2, Rtn4rl2, Zfp26, Nxn, Acot2, Epha4, Sh3kbp1, Zfp365, Ldlrad2, Rbis, Mtmr7, Gmip, Acvr1b, Cxadr, Fam110d, Tchp, Zfp58, Fam184a, Liat1, Mid1, Ly6g6e,
Pknox2, Pmpcb, Mrpl53, Surf6, Wdr1, Epb41l5, Dapk3, Orai1, Msrb2, Ndufa1, Ptprd, Tmem59l, Mlst8, Amotl2, Slc37a3, Mast1, Crcp, Smim19, Myl6, Myo1h, Atp2b1, Cd93, Nt5c1a, Ppt1, H1f1,
Gps1, Rnpep, Npc2, Gsta1, Zfand6, Ccdc172, Rtraf, Mfge8, Nkiras2, Tmem263, Cdh5, Dennd1c, Gsta5, Mtif3, Otoa, Ppa2, Cd109, Glb1l, Adcy6, Ctbp2, Srp72, Paip2, Pip4k2a, Kdm6b, Rras2,
Nfatc3, Them4, Gpsm2, Tmem234, Bysl, Tipin, Ctsa, Rpusd2, Col24a1, Krtap4-25, Lins1, Uqcr10, Trim41, Or5a1, Extl1, Ntf5, Ifit2, Kctd9, Itgb6, Etfa, Otud4, Cpa6, Atg14, Tbc1d17, Cst8,
Dicer1, Gabarap, Babam1, Sac3d1, A730071L15Rik, Prss46, Zbtb11, Mindy1, Dgcr2, Smim33, Morn5, Nfya, Gbx2, Dhrs9, Shroom3, Zfp422, H2-Q1, Cacng3, Lin9, Tnfrsf19, Myh15, Ccdc141, Gm11214, Tgfb1i1, Tmem63b,
Vmn2r4, Slc14a1, Psmd9, Dcdc2a, Celf2, Mogat1, Gm26620, Itgal, Pgs1, Vldlr, Gm20708, Gm17571, Ranbp10, Opn4, BC025920, Vamp5, G6pc3, Acot11, Epgn, Ccdc80, Bltp1, Tgfbr1, Haghl, Wdr5, Tmod3,
Trappc3, Fam120a, Zc3h12a, Tex50, Sepsecs, Zfp2, Vim, Clk3, Timm50, Lima1, Mcm3ap, Sbk1, Snx17, Aldoa, Ebp, Noto, Gmpr, Nxpe5, Ptpra, Rspo2, Adam22, H2ac13, Stk39, Dera, Cdc42bpb,
Thyn1, Alk, Ino80c, Xab2, Pyroxd1, Fbxo2, Hsd17b4, Drosha, Fyb1, Dcaf7, Ccdc61, Psmc6, Stat3, Nubpl, Nr1h3, Prss8, Magi1, Sphk2, Hbegf, Ccdc28a, Ppp1r14d, Lsm2, Zswim8, Gdpd2, Micos10,
Ctnnal1, Dstyk, Dap3, Amigo1, Tmem43, Kiaa1522, Or12e8, Vgll4, Cpsf7, Zfp553, Cct3, Pcf11, Pcbp1, Rnft1, Asnsd1, Mthfd2l, Higd1c, Tsc2, Kiaa0100, Kcnk16, Cbarp, Rfx8, Fam107a, 9530068E07Rik, Arf1,
Mrpl21, Fundc2, Necab1, Trmt112, Antkmt, Dusp15, Chd1, Cdh17, Ccl20, Prpf6, Galc, Eif2b3, Dis3, Fsbp, Rbm38, Kifc1, Icam4, Dnai3, Catspere2, Limd1, Rrp15, Pik3r2, Susd5, Ift140, Tiprl,
Fbp2, Stoml2, Dhx35, Prss23, Lhx1, Fosl1, Plb1, Gad2, Tmem132b, Slc5a11, Tbr1, Fbxo41, Tmod1, Pagr1b, Ear10, Cyyr1, Fam124b, Rnase1, Stra8, D330020A13Rik, Lgals12, Vstm2l, Ccn5, Mxd4, Fam234a,
Gm44503, Sdhb, Mrm2, Ap5m1, Ibtk, Atad2, Enpp3, Pspc1, Psmd1, Lat2, Stmn2, Scel, Cnih3, Cdk5, Lyl1, Ptbp1, Wdr4, Klk10, Sat1, Chsy3, Rps19, Trpv3, Coro2a, Slc25a11, Rspry1,
Gm17268, Arg1, Gm10800, Elavl2, Pter, Mgst3, Clca2, Tgtp1, Hps3, Mtmr1, Fpr3, Mrpl15, Spry4, Ly9, Mfsd12, Ppm1f, Ccnj, Xpo4, Stra6, Sec22a, Edil3, Iws1, Serpina3c, Lrrtm4, Cnot9,
Map2, Emc7, Gpn3, Chp1, Adss1, Sar1b, Cnbd2, Pacsin2, Klf13, Inhbc, Dnhd1, Kcnj3, Gbp8, Ulk4, Phf23, Hdac6, Aar2, Edc3, Zfp65, Ap3b1, Dennd6a, Cdr2l, 4930407I10Rik, Ift57, Col20a1,
Ccl3, Mep1a, Mettl23, Rrp9, Ap3s1, Tex101, Ppm1m, Nemf, Mms19, Ctu2, Ints11, Kiz, Evx1, Cenpi, Klf2, Dlat, Rwdd1, Hacd4, Snx29, Prr11, Izumo1, Slc49a3, Mycbp2, Pgm2l1, Vmn1r4,
Syde2, Ccl8, Cdc25a, Zbp1, Mri1, Nans, Cd47, Padi2, Pfkfb1, E130208F15Rik, Armcx3, Rab5a, Ifitm2, Ccdc24, Ifnar1, Znhit6, Atp5mc1, Hsd17b1, Pimreg, Cd1d1, Msmo1, Tmem238l, Tecta, Tmem120b, Tmem217,
Rpl36a, Tbc1d8, Tube1, Aanat, Nkrf, Il12a, Ccz1, Inhbe, Trgj4, Etnk2, Pkdrej, Nfat5, Fam135a, Capns2, Bdkrb1, Scyl3, Plpp2, Ahctf1, Zfp536, Cldn9, Cav2, Tmem201, Ssu72, Samd12, Klhl24,
Pfas, Cbln3, Wdr38, Gga3, Csmd1, Arhgef1, Casr, Zfp629, Borcs7, Mcidas, Pacs2, Tbc1d16, Palmd, Llph, Glce, Tbl2, Socs2, Tc2n, Nadk2, Vegfa, Pax1, Rala, Rbpj, Zfyve9, Ikbkb,
Fam43b, Pofut4, Esd, Sgtb, Dennd6b, Necab3, Cyp2r1, Ticam2, P2rx6, Wrap53, Trav13n-4, Fer1l4, Gm10684, Zfp771, Ms4a13, Atf7, Eda, Phtf1, Sppl3, Zbtb34, Mogs, Septin7, En2, Tiam1, Armc9,
Enthd1, Zfp324, Or1n1b, Rhod, Slc28a3, Rnf217, Serhl, Fxyd2, Mrln, Ino80, Sack1e, Pole3, Mest, Klk1, Flrt3, Slc9a3, Csk, Cdt1, Gmcl1, Zfhx3, Atg5, Rasd2, Clk1, Gm3411, Pramel23,
Cpsf1, Slc27a2, Tmem245, Tax1bp1, Mex3b, Niban3, Rab40b, Rpl23a, Ifih1, Ube3a, Ptgfr, Themis3, Qrsl1, Gtf2i, Siglecg, Dntt, Togaram1, Amer3, Gale, Ccnt1, Ip6k2, Stk11ip, Trim47, Slc35e2, Cd37,
Sds, Pdcl, Plin3, Stard6, Psma1, Alg6, Igkv1-117, Enox1, Fzd4, Ubr2, Phip, Dag1, Fmo5, Edrf1, Dus4l, Ndst4, Gtf2h2, Ddx18, Usp45, Rpl35a, R3hcc1l, Hormad2, Erh, Tbc1d9, Zfp213,
Eif3i, Rps3, Dusp7, Cdk17, Dll4, Grhpr, Rarb, Kti12, Gm266, D830039M14Rik, Med14, Prkca, Stk31, Lmod1, Cfl2, Simc1, Sbno1, Gpr33, Trbj1-6, Gnb2, Manf, Dalrd3, Hdac9, Stac, Zfp639,
Mrs2, Elapor1, Impdh1, Lrrc71, Mrpl34, Nedd9, Slc25a29, U90926, Hif3a, Pten, Slc6a6, Shisa5, Klhl18, Dlgap1, Mbtps1, Zfp655, Pcdh11x, Utp11, Psma3, Cyp21a1, Stard7, Zcchc10, Col7a1, Dnajc14, Cfap58,
Tas2r115, Apol8, Rgs5, Syt15, Tmem59, Gm11149, Gse1, Usp2, Farsb, Wdr91, Tap1, Lgals3bp, Pot1b, Pdcl3, Lrrc25, Ralb, Cpne5, Ces2g, Bccip, Nckap5, Acbd4, Abhd17a, Mcm7, Hnrnpf, Spcs2,
Naa80, Ifrd1, Stub1, Mctp1, Itfg2, Klrd1, Elk1, Efna5, Atp1a1, Nxph4, Ccdc170, Ssc5d, Phka2, Bmp7, Kcnc1, Fam131b, Rcsd1, Nmrk1, Gnai2, Hypk, Rhot1, Eme1, Cnot11, Letm1, C5ar2,
Zbtb44, Sh3pxd2b, Efna4, Tie1, Stag3, Ranbp9, Creb3l3, Agap1, Nobox, Dnajc19, Ccrl2, Rexo2, Hoxa6, Hsf5, Sap30l, Zcchc2, Tm2d1, Arhgap12, Khdrbs2, Dynll1, Edem3, Dnm1, Dusp13, Vars1, Septin5,
Mfsd11, Lama1, Cmya5, Dctd, Ten1, Vill, Rab44, Tgfbr3l, Sh3glb1, Oscp1, Sdc1, Kank1, Spata2, Mdga1, Cdiptos, Igfbp6, Ube2v1, Zfp352, Cln3, Galns, Cyp2c23, Ercc5, Zfp963, Egln2, Atoh8,
Smg5, Sprr2k, Lrp5, Rtn1, Piwil2, Wasl, Snap29, 1810010H24Rik, Riok2, Lrrfip1, Hnrnpd, Igkv8-28, Scfd1, Dpp9, Atf3, Slc25a48, Zzef1, Cops8, Nr2c2ap, Syce2, Aqp3, Ildr2, Mtnd6, Abhd17c, Hpgd,
Nuggc, Sult4a1, Usp38, Parp8, Ckmt2, Abca17, Tgm3, Sult2a6, Kcnh2, Wdr89, Wdr76, Plcg2, Kcnh4, Actn1, Khnyn, Or51e2, Arf3, Fh1, Cyth3, Psmd8, Gxylt1, Catsperz, Idi1, Sox5, Klrb1,
Rabggta, Ano10, Srsf9, Pex13, Aldh4a1, Cep170b, Clec4b1, Ttll6, Sh2d5, Unc119b, Rpl7l1, Galk1, Rnf141, Asxl3, Nexn, Gypa, Pex26, Emid1, Mnx1, Trim65, Cxcl2, Mc1r, Trp53rkb, Yeats2, Tmem95,
Pih1d1, Bbs4, Rab14, Svip, Il10rb, Rbpms, Vps50, Lhx2, Cd101, Mcpt4, Zdhhc11, Ildr1, Nudt8, Capn12, Zfp609, Spns3, Fam241a, Nme5, Vps26a, Casp6, Kitl, 4930447C04Rik, Zfp850, Myom3, Morc2b,
Rrp1b, Rab22a, Kat6b, Lsm4, Mrpl2, Myh13, Spz1, A830005F24Rik, Bbs2, Paxbp1, Gdf7, Rnf11, Pde4dip, Nptx2, Gabarapl2, Sucla2, Fndc7, Gm21969, Nrf1, Mccc1, Zfp667, Acsl3, Ephx4, Pdk1, Orc5,
Ctse, Man2b2, Itga2b, Pigm, Klk8, Krtap12-21, Tjp2, Slc52a2, Gamt, Zswim7, Ubap1, Fhad1, Emc3, Tango2, Szt2, Csf2rb, Nt5c3b, Prickle1, Tbata, Phyhd1, Rnf19b, Rnf144b, Gm11027, Gspt2, Cadps2,
Rmc1, Mdfi, Vps52, Dcp2, Ddx25, Zranb3, Slc47a1, Ido2, Capzb, Tbrg4, Ppm1j, Lca5l, Igfbp3, Rbm3, Stx1b, Zfp81, Prrg3, Or51h1, Clstn1, Fchsd2, Tacc1, Tnfaip8, Setx, Cd55b, Slc24a5,
Ccnl1, Fam185a, Dnajc7, Akap13, Rasgef1b, Atp13a3, Adamts14, Iqschfp, Gys2, Rasl10b, Eif4b, Ago3, Itsn1, Wbp2nl, Ptpn13, Fscn1, Tmem248, 2310003L06Rik, Gpnmb, Lca5, Ptges, Tpm1, Txnl1, Zfp106, Maged2,
Mpnd, Exosc3, Polr3f, Cep295nl, Mrpl14, Fcho1, Jrkl, Eif3m, Fbxl4, Fam72a, Mef2a, Gm5141, Ypel1, Tppp3, C1ra, Gen1, Timp2, Vps72, Zfp1005, Ctdnep1, Gm4922, Tnfrsf22, Phykpl, Glrx2, Hnrnpul2,
Idua, Scd1, Camk1d, H4c1, Inpp4b, Prpf4b, St6galnac4, Ahcy, Nagk, Pde7b, Mphosph9, Fgfrl1, Arhgap42, Tcf19, Psme1, Cln6, Kcng2, Rpn1, Srsf10, Epha5, Eif5b, Ankrd40, Ccdc179, Hebp1, Inka2,
Pglyrp1, Trim32, Ftsj1, Sumo2, Smim40, Htr1b, Entrep2, Dgka, Atcay, Ldoc1, Disp2, Taf3, Pcca, Dhodh, Mcu, Afg3l1, Tubb5, Dazl, Foxn3, Irf2bpl, Prkar2a, Rassf5, Zfp113, Odf2l, Gjb2,
Dnah1, Fam13c, Ddx42, Necap2, Cdc73, Lgals2, Myl4, Mtg2, Yme1l1, Zfand2b, Lrrc57, Cirbp, Ackr4, Arpc4, Slc19a3, Cebpzos, Cyp4f18, Tbp, Adam12, Hmces, Bzw1, Calhm3, Psma6, Pfkfb3, Pde8a,
4933428G20Rik, Azin2, Spint1, Cyb561d2, Phf3, Slc9a7, Naprt, Cdnf, Chil5, Gjc3, Abca8a, Nisch, Cdc42bpa, Zglp1, Exosc10, Zeb2, Relt, Skp1, Rbks, Dxo, Arrdc2, Nup160, Fndc5, Svbp, Pam16,
Cacna1e, Nars1, Gm28051, Srebf2, Gata2, Chst8, Mrpl13, Chic1, Add1, Gpa33, Fbxo9, Angptl2, Runx3, Arl5c, Tcf15, Prom2, Sycp2l, Gm14393, Trak1, Ccdc63, Rbck1, Palb2, Cimip2a, Zfas1, Trappc2l,
Cptp, Mrpl37, Vcp, Ptpn12, Serinc2, Rpl35, Gm26920, Rab39a, Tmem158, Ecm1, Tmem165, Il3ra, Pram1, Kpna1, Pxdc1, Ccer1, Acox2, Cenpv, Tgfb1, Ccdc121rt2, Irag1, D630036H23Rik, A530084C06Rik, Hoxc12, Ighv10-1,
Sertad2, Ndfip1, Btaf1, Snx7, Tor1aip2, Rcn1, Rnf138, Mllt1, Il4i1, Gltp, Atrn, Slit2, Bsdc1, Tbx18, Grhl2, Yars2, Gpr107, Sec61a2, Zfp664, Smim7, Krtap20-22, Emilin3, Rab1a, Fhl4, Rb1,
Hoxa9, Tmco5a, Zfp280d, Gpr179, Prpf40a, Ly6g5b, Hkdc1, Palm3, Smc1a, Zfp36l1, Lsp1, Dr1, Dhcr24, Ptchd1as, Cyp2c66, Cutal, Cab39, Lrfn2, 9330159F19Rik, Fv1, Cntrl, Zpbp, Snap47, Cuedc2, Mypop,
Plp2, Fkbp10, Gm28557, Pigf, Trappc11, Creb3, Zfp948, Zxdc, Pla2g2c, Mrps27, Dpy19l2, Slc4a1ap, Hmox1, Pcbp2, Cyp3a13, Gm5089, Mideas, Nwd1, Mnt, Tfap2e, Iqcg, Slc36a1, Aqp7, Bcl11a, Gm16253,
Ube2o, Mapt, Ptcd1, Commd10, Heatr5a, Bend4, Rars1, Trip4, Cplx1, Zfp521, Dnajc9, Zcchc3, Itm2b, Trgc4, Disc1, Abca3, Manbal, Usp15, Aldh9a1, Elp1, Phospho1, Dlk1, Atp1b2, Rnf186, Fasn,
Mdn1, Hras, Alox5, Trbj2-1, Tlr1, Pof1b, Aff2, Zfp764, Ptpn18, Wdr25, Zpr1, Efemp2, Dnaja2, Cyp24a1, Sox12, Mrps7, Prlhr, Fkbp4, Basp1, Adh1, Rplp0, Mrpl4, Tdrd3, Slc35e3, Apol7a,
Rpp14, Fcmr, BC034090, Pgap1, Kif5a, Tead3, Selenof, Cacna1i, Morc3, Ccdc33, Yif1a, Efcab12, Bscl2, Prkch, Slc25a16, Frmd5, Timm8b, Pias4, Lipg, Scand1, Rpl18a, Rbm18, Map3k8, Gdpd5, Cfap206,
Irs2, Nrip1, Dmrta1, Prrx1, A830031A19Rik, Emp2, Slc9b1, Slc35b3, Alg12, Kptn, Mrps6, Lmntd1, Rpl36, Slitrk2, Mrps18b, Capn15, Coil, Rcl1, Uxs1, Ltb4r1, Sbds, Gosr1, Fam43a, Rrp36, Trpc4ap,
Kif5b, Ppp2r3c, Bst1, Klhl28, Top1mt, Cd300lf, Krtap22-2, Tada2b, Med19, Lrmda, Eed, Rps18, Sez6l2, Calm2, Map3k2, Npas2, Abhd16a, Znhit1, Lrrc26, Ifi27l2b, Fyttd1, Psmg3, Sgk2, Cby1, Or5d36,
Cdc42se1, Islr, Ruvbl2, Wnt2, 4833439L19Rik, Crygc, Tpcn2, Fam53a, Vps16, Rnf14, Tuft1, Ttc12, Ppic, Irx6, Cacng8, Eef1g, Gba1, Ctnnb1, Mief1, Tbl1x, Bckdhb, Pdk2, Fam234b, Ythdc1, Mrgpra1,
Casp12, H2ac15, Zfat, Stk38, Pax5, Mapk8ip3, Mpc1, Gm15557, Bcdin3d, Csta1, Nipbl, Zfp975, Fam227b, Aarsd1, Ubxn6, Mtfr2, Gchfr, Polr3g, Dhrs3, Sowahb, Zfp710, Fra10ac1, Fam53c, Chic2, Or6aa1,
Snx1, Mansc1, Dna2, Stard10, Canx, Dync1i2, Blmh, Rps27l, B4galnt4, Spp1, Banf1, Zdhhc17, Gramd1a, Haus3, Clp1, Rab21, Or4p18, Tyro3, Prr15l, G3bp1, Sprr1a, Tmem52b, Shank2, Caml, Cyp4f13,
Fam219a, Msantd2, Lrrc58, Nolc1, Pex3, Dmxl2, Ythdc2, Arvcf, Nlrp14, Tmem214, 3110001I22Rik, Gemin5, Zfp407, Cnot2, Numbl, Tomm20, Amdhd1, Scd2, Ap1s2, Abcc3, Il6st, F8, Sigmar1, Zswim4, Myd88,
Elovl1, Zwint, Sel1l, Smyd1, Apmap, Hmcn1, Kifc5b, Urah, Ankrd1, Bcl9l, Ppp2r1a, Lrrfip2, Gabrb1, Zfp398, Foxo6, Itgb4, Prokr1, Slc12a8, Zcchc9, Arhgdia, Slc24a1, Tmc1, Abcd4, Ampd1, Jam2,
Tmem19, Pank4, Cenpe, Tasor2, Adgrb2, Tcl1, Hmx1, Cdk2ap1, Zfp385b, Synpo2l, Pstpip1, Cd46, Sulf2, Or9g4b, Mxi1, Pgap4, Ccdc162, Krtap20-20, Irf2bp2, Pmpca, Slc25a46, Ccdc122, Eif2b2, Il16, Nfic,
Robo2, Snrpe, Spg11, Cep68, Esrp1, Cd276, Mmp12, Emc4, Clec3b, Daw1, Ptprb, Ubc, Tekt1, Ramp3, Slc7a11, Ddo, Dnm1l, Styk1, Trp53bp2, Zfp882, Agpat5, Akna, Ndufb7, Gtf3c6, Gapvd1,
Ptprm, Insc, Elobl, Pkp1, Tor4a, 4930404H24Rik, Mapre3, Slpi, Zmynd15, Snrnp35, Psmd14, Thoc2, Ccar1, Myt1l, Ralgapa1, Greb1l, Actg2, Rbfa, Efs, Flt3l, Map3k3, Trex1, Fam161a, Rab2a, Bpifb5,
Mppe1, Stard3, Hus1, Pf4, Ankle1, Svopl, Ghr, 2310057M21Rik, Lgr5, Nfx1, Fmnl3, Tamm41, Rsad1, Tmem11, Mrpl49, S100a8, Zfp989, Agfg1, Ipo5, Opa1, Abitram, Lrrc78, Cep78, Abhd10, Paqr6,
9630041A04Rik, Zc3h18, Exosc7, Tmprss13, Nkx2-2, Rnf144a, Mmab, Fbxo42, Rem1, Pcif1, Hmx3, Serpinb6c, Wdr43, Chrnb1, Otop1, Tbccd1, Ppef2, Pcdhga6, Lratd2, Smpdl3b, Cxcr5, Sdhaf2, Commd8, Dtl, Pik3r1,
Aplp1, Lmod3, Cct8, Arhgef6, Lzic, Gng13, Ppa1, Zfp516, Plk3, Aco1, Gtf2e2, Grpel2, Cops9, Fxyd4, Rogdi, Fibp, Hp, Npy1r, Adam34, Naa25, Actr5, Zdhhc20, Clock, Xpa, Mmp16,
Alg13, Myh10, Asb7, Med29, Atg13, Or5b3, Golgb1, Rspo4, Slc4a4, Use1, Nxph1, Cpsf3, Lypd8, Ncoa4, Fgf17, Slc35h1, Gjc2, Dnmt3l, Prkab1, Vopp1, Rplp1, Lmln, Mbnl2, Atp5f1b, Nags,
Trp53i11, Shc3, Fbxo45, Fbxo24, Arsi, Slc9d1, Nme7, Zswim9, Dtnb, Trim71, Gm11116, Nherf1, Scarb1, Tmem25, Csrnp2, Zmynd8, Pla2g10, 2810021J22Rik, Krtcap2, Csgalnact2, Tmem238, Tinf2, Ccpg1, Wscd2, Trub2,
Lmx1a, Tlcd3a, Moxd1, Zfp51, Alg9, Lrrtm1, Cdk15, Aga, Dhx30, Hoxa3, Pfn2, Mid1ip1, Cdkn2aip, Pde4a, Tafa5, Lrtm2, Creld2, Ugt1a6b, Kcnip2, Tmprss9, Tent5a, Ociad2, Adamts7, Slc2a9, Tada3,
Trim69, Eif3a, Sf1, Lrp1, Dapl1, Crx, Retreg3, Vkorc1l1, Gpc3, Wdr64, Tmem82, Cyp2ab1, Hpcal4, Ushbp1, Hoxd9, Tfb2m, Ints10, Apoh, Ing4, Klhl12, M6pr, Stk38l, Dlx4, Ctc1, Col10a1,
Slc9a8, Mrm3, Olfm1, Gm21974, Fbxo21, Celf1, Rnf111, Fbxo38, Eif4e2, Exd1, Il6, Nectin3, Knop1, Aftph, Glrx5, Gsr, Lcn2, Slc8b1, Fbxl12, Fam162a, Tmem145, Rrn3, Tfcp2, Ppp1r35, Abhd14b,
Trappc9, Diras1, Ccdc116, Zfp935, Nphp1, Jade2, Rps26, Prpf38a, Or13e8, Krit1, Syndig1, Foxf2, Cemip2, Sec11a, Abhd4, Timp1, Mthfr, Ogt, Rnf125, Gabarapl1, Zfp3, Lsm3, Prkcz, Il17d, Ube3d,
Ccdc184, Crhr2, Vps26c, Msh2, Nupr2, Drc11, Bdh1, Cracr2b, Dus1l, Hdhd2, Zfp579, Kifc2, Nono, Nsmaf, Pltp, Clcn4, Rhobtb3, Fxyd1, Tpgs1, Wee1, Shprh, Trim25, AA474408, Phf11, Tnni1,
Bricd5, Decr1, Zmym3, Rfc1, Mettl24, Dnajc22, Sh3gl3, Golga3, Ttpa, Adamts12, Cetn3, Notum, Bcap29, Cryge, Gpat4, Mlycd, Mt4, Srms, Ephb2, Smad5, Selenbp2, Ubash3a, Gabbr1, Tns2, Rc3h1,
Xkr4, Zfr2, Lrg1, Spata17, Irak2, Gnb3, Ackr3, Klf9, Rpgrip1, Plpp1, Fsip2l, Plekha2, Sp8, Dspp, Dram1, Mrto4, Gpaa1, Foxe1, Sms, Smpd4, Cspp1, Eya3, Mpzl2, Jdp2, Dbndd1,
Crnkl1, Nsg1, Nphp4, Eif4a3, Afap1l2, Oas2, Adh7, Col16a1, Mettl1, Gm10699, Tgs1, Wsb1, Mipep, Pop7, Galnt11, Polr1e, Eml4, Ankrd49, Rnf34, Ppp1r36dn, Pde1b, Sos2, Mapk1ip1l, Map2k4, Tbc1d22a,
Zmat2, Nsun3, Kif20b, Rxrb, Ubl7, Scgb3a1, Fpgt, Sgms1, Gstp3, Setd2, Alx3, Qser1, Ptpn7, Tmem53, Col15a1, Plxna3, Cldn8, Spring1, Mthfd1l, Flot2, 4921517D22Rik, Lrrc8a, Aurka, Apobec1, Fpr2,
Ltc4s, Zbtb33, Acat3, Gpr19, H2az1, Rab23, 1700067P10Rik, Uchl5, Prkcsh, Aox3, Rnf103, Raver1, Nup35, Rnf181, Alkbh5, Cped1, Prss39, Lmnb1, Ly6m, C1qtnf12, Mdc1, Man2b1, Gbp2, Phtf2, Sptbn4,
Zfp605, Gata5, Crybb3, Lss, Akt1s1, Tfam, Clasrp, Galnt10, Mrps24, Rpa1, Far2, Uqcc4, Pcdhb3, Ptk7, Chst4, Habp2, Fbxw2, Rfxap, Polr1g, Or52e4, Dcaf11, Tmem51, Serpine1, Zfp454, B430218F22Rik,
Fbxl8, Arl6ip6, Zfp985, Cabin1, Mapk7, A830082N09Rik, Cic, Otp, Smarce1, Prr16, Btbd9, Serf1, Ccdc60, Pou6f1, Gm20661, Bgn, Atp9b, Epcam, Pkn3, Neurog1, Ralgps2, Ggh, Rmdn1, Ccnh, Atpaf2,
Amer1, Or1j10, Timcc, Hspd1, Gm43552, Gm20537, Tpp2, Zfp672, Lad1, Spag6, Gpatch11, Fpgs, Ube2n, Zfp622, P3h2, Zc3h6, Fgfbp1, Prl3b1, Klhl9, Neurl3, Wfs1, Mecom, Gm6899, B3galt1, Ints3,
Etv3, Rab11fip5, Cidea, Septin2, Eral1, Jade3, Exoc3, Zfp820, Zfp738, Pip5k1b, Prss32, Tomm7, Slain1, Csmd3, Serinc3, Actbl2, Pim3, Hba-x, Kcnj1, Gtf2f2, Asb8, Wdr48, Sugp2, Zswim2, Palm,
Nckap1, Psmb9, Lonp2, Slc12a4, Ddhd1, Adam23, Fkbp2, Gas7, Ptk2b, Adat3, Ulk3, Qrfp, Syf2, Cox16, Krt19, Entpd1, Nqo2, Rps29, Zfp575, Bbs9, Zgpat, Scarb2, Tectb, Il5, Ly6d,
Zfp729a, Ocel1, Gm26566, Ppp2r5b, Rpl7a, Angel1, Or8u8, Dnase1, Arl6ip5, Rpusd1, Nop10, 6030452D12Rik, Plxna4, Epg5, Hmmr, Rnf151, Ric8b, Ssbp4, Prap1, Prkci, Snx15, Rab2b, Cog1, Ckap5, Samd9l,
Wif1, Cdc42ep1, Zmiz2, Plppr2, Deaf1, Clxn, Prrg4, Plcb1, Dkkl1, Nfyb, Slc13a4, Camk2b, Anks1b, Dnase2a, Tnfrsf10b, Ube2h, Nanos1, Myocos, Ecd, Adcyap1r1, Zar1, Prmt5, Slc22a3, Vmn1r234, Pfkfb2,
Gabra2, Rnd1, Ripk4, Lif, Frmd4b, Lgals7, Tpbgl, Ostf1, Ext2, Hoxa10, Tspyl4, Patl1, Slc25a3, Fgf15, Ark2n, Slc22a5, Scyl1, Raph1, Sall4, Nif3l1, Adi1, Gm21738, Pigb, AU040320, Bahd1,
Lemd2, Washc4, Map7, Clec2g, Slc25a12, Gria2, Efcab14, Fahd1, Aldh7a1, Grb2, Esp1, Kdf1, Acox1, Ifi44l, Six1, Epm2a, Twf1, Ccdc62, Katnal1, Smim43, Myo15b, Pdgfb, Apod, Armc1, Mbd4,
Usp13, Idh1, Cpa2, Plxna2, Nup58, Kcnip1, Ide, Exoc2, Mrpl24, Poglut2, Dppa4, Satb1, Crat, Fxn, Smu1, Snupn, Fgf8, Rusf1, Mob1a, Trim16, Mapk10, Mbd6, Nim1k, Usp10, Pak2,
Nus1, Homer1, Ephb3, Daam1, Stam2, Cox4i2, Tmem210, Exph5, Id1, Kdm1b, Gngt2, Scgb1c1, Nod1, Rtbdn, Ubxn8, Lhcgr, Fgf16, Pcmt1, Abhd6, Glt6d1, Adgrf2, Ppp4c, Arhgap45, Eri3, Kcna3,
Wfdc13, Lgals4, Smarca4, Nudt21, Rrp1, Grsf1, Parg, 4930519P11Rik, Sh3bp5, Sez6, Depdc1b, Pex19, Fam180a, Tnfrsf9, Ndufa11, Lancl1, Zbtb20, Tjp3, Rbm28, Maneal, Ddx10, Dok3, Pfn3, Igdcc3, Angptl4,
Ric8a, Pdgfd, Fbrs, Zfp429, Aopep, Ghitm, Atg10, Fzd8, Ttc16, Myzap, Bcar1, Smox, C2, Dach2, Vdac3, Tnfrsf25, Col6a3, Rpf1, Usp28, Cd160, Cibar2, Slc15a4, Plxnc1, Sval1, Dnmt3a,
Mims1, Uqcc6, Prdm14, Spata20, Gfm2, Zmynd11, Trdmt1, Kirrel2, Pan2, Map2k1, Klhl8, Smpd2, Trio, Fndc9, Sh2d6, Cbfb, Frmd8, Crlf3, Sumo1, Zfp759, Ltn1, Morc4, Ano7, Adamts4, Cabp2,
Ksr1, Cdan1, Habp4, Slc2a3, A4galt, Rpl27rt, Gpha2, Enox2, Pcsk7, Rps6ka5, Rbmx2, Krt25, Tubgcp2, Ppp6c, Cdh1, Foxn2, Nlrp1a, Pus7, Srek1ip1, Kat2a, Zgrf1, Foxo3, Proca1, Spata31d1a, Tp63,
Ipo8, Lbh, Klk14, Nkx3-1, Cgas, Cmc1, Wnt7a, Cdc20b, Col4a2, Baz2a, Arfgap2, Xrcc3, Cyp4a10, Smad7, Igsf10, Fam50b, Ppp3ca, Rgs9bp, Crbn, Unc5d, Agtr1b, Adgrv1, Lurap1, Lrrn4cl, Acot13,
Ces1h, Wnt8b, Lyplal1, Ctcfl, Lbx1, Lman1, Syt7, Bbox1, Akr1b8, Rad50, Slc48a1, Snw1, Oaz1, Gm10715, Sfpq, Ppp1r1a, Hspa14, Ift22, Samd8, Topbp1, Ttll5, Hoxc13, Lypla1, Tbx6, Odf2,
Bnip2, Ppm1h, Ppp3cc, Stau2, Guca2a, Mbp, Ccdc22, Il22ra2, Zbtb10, Rad51c, Sbf1, Tdrd1, Macroh2a1, Zfp109, Cst13, Nkap, Celf6, Vps37a, Tmem178b, Ap3b2, Atg16l1, Riox1, Krtap10-29, Gng12, Unc45a,
Ark2c, Fignl2, Ccdc88a, Ppan, Hyal1, Safb2, 2510039O18Rik, Atp13a2, Lgsn, Cog4, Emx2, Abcc10, Nucleolin, Selenom, Map6d1, Ifnlr1, Fgf10, Fam199x, Proser3, Slc25a44, Lyz1, Gjd2, Nkain3, Apool, Klf5,
Ift38, Crybg2, Kcnh8, Ghdc, Zscan12, Ttc9c, Fam174c, Rabl2, Psmd12, Map3k6, Nrn1, Ep400, Camsap2, Oip5, Gja4, Pnpo, Hook3, Slc2a2, Chac1, Fance, Arhgap30, Rab36, Troap, Otulinl, Sil1,
Rpp21, Fkbp1a, Cavin4, Dlgap2, Mcoln2, Ppp1r14c, Kirrel3, Fbln5, Kif13a, Lin7b, Mtln, Hsd11b2, Pcnx4, Il31ra, Tgm2, Usp30, Myo1g, Wnt6, Tbx2, Vhl, Kmt5b, Nt5c3, Tex2, Hcn4, Zfp607b,
Ost4, Lrch4, Tsg101, Akap10, Gm5447, A930002H24Rik, Ccna1, Fgd5, Rnf26, Acot7, Alpk2, Spx, Cyp2w1, Lrr1, Atm, Cspg4, Pfdn5, Pigs, Rpl39l, Hcrtr1, Polr3h, Hivep1, Clk2, Srl, Ifi27,
Spire2, Spns2, Nap1l3, Coxfa4l3, Fcgbpl1, Pls3, Map3k14, Mroh8, Rasgrp1, Rad54l, Traf6, Amph, Tsr1, Atp1b3, Zfp661, Ptp4a2, Idnk, Myocd, Lsm1, Mrps14, Zbtb1, Gabrq, Eef2k, Tmem237, Cadm4,
Tubb3, Zrsr2, Zbtb12, Slc39a4, Sapcd1, Slc35f2, Slc22a21, Ncor2, Eif2s1, Fam219b, Traj22, Luzp1, Zfp456, Scmh1, Klk1b8, Phf7, Dcun1d4, Zfp229, Otud5, Trim26, Pias3, Cstf3, Anxa6, Dok7, Afg1l,
Xpr1, Kcne2, Sp6, Wdsub1, Bcl2l13, Tmem258, Clptm1l, Dazap1, Pnp, Zfpl1, Zfp268, Ssmem1, Afdn, Ptdss1, Nek1, Poc1a, Pigx, Tafa3, Gprin3, Tas1r3, Usp29, Anapc7, Brsk1, Odr4, Nell2,
Sec14l5, Scgb1a1, Cldn1, Depdc5, Hpca, Sord, Washc2, Tbcc, Gng8, Nfe2l3, Casp2, Nsun5, Nprl2, Slc47a2, Nek11, Cfap65, Olr1, Dnajb6, C2cd2l, Pomgnt1, Gpr135, Lpp, Fam91a1, Drd2, Rcor2,
Pdcd6ip, Il18rap, Ccdc57, Ubxn2a, Ints8, Crls1, Morn3, Camk2g, Hspb2, Ccdc178, Glrx, Nbdy, Ccdc59, Fimp1, Dmac2, Fam20c, Rtf2, Hdac8, Setbp1, Taco1, Mef2b, Ttc7b, Slc15a2, Drd5, Hdac10,
Sc5d, Tiparp, Tufm, Fnbp1, Psma2, Slc25a38, Sgf29, Ubxn10, Virma, Drc8, Cracd, Renbp, Dnajc6, Npff, Gm20695, Rassf7, Gm10295, Prss42, Ptpn11, Keg1, Nf1, Chmp1b2, Nppa, Etfrf1, Skor1,
Cfap20, Gm5148, Or52ab2, Sod1, Lipa, Ptprg, Cyfip2, Scfd2, C2cd4d, Ptpn3, Pign, Pfkm, Nkpd1, Exoc5, Manba, Fkbp5, Ankrd13b, Chst7, Uqcr11, Or5p66, Upk2, Vps4a, Wwc1, Apoo, Traf7,
Prss41, Zfp7, Acd, Ndst3, Tpr, Chrna3, Cacnb2, Limch1, Col1a1, Ehhadh, Hoxb3, Pik3c2g, Ociad1, Dennd4a, Tln2, Mtcl1, Cyp2d12, C2cd4b, Lbp, Sh3bp2, Tspan14, Sfxn1, Rbp2, Drc4, Laptm4a,
Mks1, Snrpa1, Smim15, Aldh3b3, Rbm12b1, Dynap, Cdh3, Mrps28, Srcap, Pmm1, Nae1, Ccdc71, Trip10, Selenoo, Itch, Pccb, Npepps, Rbm43, Hirip3, Gad1, Ermardl1, Nrdc, Tmem203, Mycl, Coxfa4l2,
Dnaja3, Lypd2, Ube2l6, Gpr158, Gtf2b, Eng, Iars2, Kdelr3, Ipp, Rcan3, Arfgef2, Thbs2, Ak3, Zfp821, Robo3, Tesk1, Bmf, Tspyl1, Or4d5, Arhgap11a, Dsg1c, Abcb5, Hinfp, Fuz, Vcf1,
Padi4, Hck, Dennd2b, Trhr2, Ucp1, Prelid2, Plaat3, Bmyc, Tmem163, Ppp1cc, Mki67, Lifr, Cdsn, Btbd19, Tmem138, Cfh, Epc1, Rnf222, Aldoc, Macrod1, Zfp958, Adcy7, Tmem266, Mroh7, Xiap,
Nxpe2, Grm3, Nek5, Dpy19l1, Hacl2, Mill2, Mgat5b, Prkx, Kcnd3, Efcab5, Alkal2, Zfp945, Tecr, Nr2f2, Sec24a, Stom, Chsy1, Gpalpp1, Pet117, Amhr2, Atp6v1g2, Osbpl6, Gm5113, Crebl2, Sec31a,
Lalba, Snap91, Man2a2, Marchf3, 4921508M14Rik, Spock1, Yipf6, Timp3, Slc6a20a, Actn2, Zfp819, Pcdhac2, Chst3, Ifi214, Syn2, Rad23a, Igsf9b, Lilra5, Tmem229a, Lmf2, Cnot6l, Katna1, Pogz, Dkc1, Fam217b,
Rnf170, Sppl2a, Elovl2, Tsen54, Krtap4-1, Klhdc9, Ptchd4, Rgs17, Src, Evx2, Opn3, Ankrd13a, Urb1, Ttc39d, Pm20d2, E030030I06Rik, B3gat1, Rbm6, Calhm5, Glipr1, Oma1, Cdk5r1, Bmal1, Rps5, Lama4,
Pum2, Reep2, Akr1c19, Klk11, Ip6k1, Peg12, Or2w25, Frem3, Apc, Pard6b, Usp39, Nphp3, Sidt2, Srp19, Hhat, Soat2, Lmbrd1, Tas2r4, St14, Cnn2, Samhd1, Fbxl9, Sulf1, Tmem132a, Smim30,
M1ap, Kcnn1, Tm2d2, Nr5a1, Ccdc85c, Cd320, Cwh43, Gpr156, D5Ertd579e, Fam168b, Mtus1, Tfrc, Socs6, H2ac20, Rxrg, Tcaf1, St8sia1, Jade1, Plod1, Fbxo7, Amfr, Pygb, Esyt3, Ambp, Ihh,
Tspo, Fam78b, Clasp1, Srf, Cd81, Rmi2, Tifa, Atxn7l1, Snai1, Maml3, Nudt22, Krtcap3, Cxcl10, Rnf168, Sgms2, Ifi203, Esrrb, Camk1g, Grin3a, Prnd, Sec23b, Kcnn3, Ints2, Shroom4, Fbrsl1,
Pklr, Zfp748, Tatdn1, Mapk14, Xylt2, Zan, Gm27029, Polr1f, Pibf1, Ncapg2, Zfp385a, Trpt1, Ebf4, Ybx1, Ccr9, Pidd1, Ppil3, Eif1ax, Ywhah, Lrrc9, H2-D1, Gm9758, Notch3, Drc2, Gm28042,
Cyp2c70, Spa17, Mrps18c, Gm10778, Nhej1, Doc2b, Comp, Rlim, Mapk6, Tut4, Rbm46, Phactr3, Gab2, Sprn, Mmadhc, Nceh1, Coq6, Gldn, Eps8l1, Trir, Rtf1, Timeless, Tmem39a, Crem, Nsmce4a,
Cyp2s1, Atp5mg, Slc45a3, Mrpl45, Parp3, L1td1, Kiss1, Bclaf1, Lipt2, Trmt10a, Ywhab, Fam25a, Sox6, Rpl8, Clrn3, Isx, Tulp3, Gm20503, Atg4c, Fbh1, Slc25a28, Tns3, Ncoa1, Snx21, Efemp1,
Bco2, Plpp3, Mtss1, Adra1d, Glt6d2, Lgr6, Esp38, Antxr2, Naa30, Taf4, Snrnp48, Rundc3a, Rps20, Eif2a, Trim37, Mybpc1, Fkrp, Tbc1d8b, Rmnd5b, Ptprf, Yipf3, Stxbp1, Usp6nl, Arl15, Arl13b
